# positive regulation of T cell cytokine production

Organism: Bos taurus
Source: Gene Ontology annotations
Aspect: biological process
Evidence codes: IBA biological aspect of ancestor; IEA electronic annotation

Any process that activates or increases the frequency, rate, or extent of T cell cytokine production.

Genes annotated directly (4):
- FZD5 (frizzled class receptor 5): involved in, IEA
- G3X886: involved in, IBA
- TRAF2 (TNF receptor associated factor 2): involved in, IEA
- TRAF6 (TNF receptor associated factor 6): involved in, IEA

Further genes annotated to more specific terms (9):
IL1B, NLRP3, IL18, IL4, IL18R1, RSAD2, DENND1B, CD81, TBX21

Identifier: GO:0002726
Synonyms: positive regulation of T lymphocyte cytokine production; positive regulation of T-cell cytokine production; positive regulation of T-lymphocyte cytokine production; up regulation of T cell cytokine production; up-regulation of T cell cytokine production; upregulation of T cell cytokine production
Parent terms: is a positive regulation of T cell mediated immunity; is a positive regulation of cytokine production involved in immune response; is a regulation of T cell cytokine production
Regulates: positively regulates T cell cytokine production
Child terms with annotated genes: positive regulation of T-helper 2 cell cytokine production (5); positive regulation of T-helper 1 cell cytokine production (4)
